PD233648
Homo sapiens, Probes & Drugs

Targets (6):
- MAPT (microtubule associated protein tau): biochemical pActivity 4.4
- PHKA2 (phosphorylase kinase regulatory subunit alpha 2): biochemical pActivity 4.7
- RORC (RAR related orphan receptor C): biochemical pActivity 4.93
- RAB9A (RAB9A, member RAS oncogene family): biochemical pActivity 6.4
- NPC1 (NPC intracellular cholesterol transporter 1): biochemical pActivity 6.15
- GRM5 (glutamate metabotropic receptor 5): cellular pActivity 6.63
